retinitis pigmentosa 99
Drosophila melanogaster, Alliance of Genome Resources disease annotations

A retinitis pigmentosa that has material basis in mutation in the RLBP1 gene on chromosome 15q26.1.

Identifier: DOID:0061127
Synonyms: RP99
Parent terms: is a retinitis pigmentosa
Evidence codes: IEA electronic annotation

Associated genes (2):
- CG7755 (uncharacterized protein): implicated via orthology, IEA based on IDH3G (Hsa)
- Idh3g (Isocitrate dehydrogenase (NAD(+)) 3 non-catalytic subunit gamma): implicated via orthology, IEA based on IDH3G (Hsa)
